Organism: Homo sapiens
Source: GeneSigDB
Tissue: Skin
Study organism: Human
Platform: Custom cDNA Array
Source paper: PMID 12097256, Table21

Genes (37):
ACTG1, AKTIP, APP, BNIP3L, CAPZB, CD14, CD3D, CD4, CD83, CD86, CD8A, CSNK1E, EBI3, EHD1, FCGR3A, FOXN3, GBA2, IFI27, IL23A, INHBA, IRF2, ITGAL, JAK1, LTA4H, ODF2,
PHKG2, PPIF, PROX1, PRRC2B, PTEN, PTPRA, SHMT2, SIGMAR1, SMAD3, TIA1, TXK, UBE2D3

Signature: Skin_Wang02_42genes
Table 2. Classifiers of immune responsiveness a Boldface entries show genes associated with immune/inflammatory function. b Relative expression of individual genes in responding compared with nonresponding lesions. c NS  not significant; ND  not done
